Organism: Homo sapiens
Source: ChEA3 tissue library, upper GI
Content: genes co-expressed with the factor in samples of this tissue

Co-expressed genes (300):
NR2F1, RPSAP37, ZNF222, GPS2P2, RP1-95L4.3, RPL13A, FGFR4, C1GALT1P1, LTO1P1, RP11-62E14.2, RP11-846F4.6, DUSP8P5, FRZB, GUSBP5, RPL7AP6, RP5-1120P11.4, RP11-627K11.1, EIF3F, DCN, RP11-67P15.1, RP11-591L14.1, AC079807.3, RPL18P13, TYW3, RHOBTB3,
SPIN2A, AP001052.1, CERCAM, RBMS2, GPR63, MRPL10, NSL1, GUCY1B1, ST13P6, TIAM2, ANKRD39, TBC1D19, BARX1, RP11-564A8.4, BDNF, RP11-100N21.1, CNTN5, PCDH7, GPX8, ACVRL1, SOCS1, PCDH18, MAN1C1, MKKS, TCF21,
CYGB, CEP85, ADAMTS7P4, FST, ARHGAP24, SKA2, ZEB2, PEX39, DNLZ, TIMM9P2, YAE1, CTC-329H14.1, FKBP7, RP11-483K5.2, TDRD3, AMPH, PMF1, SNX25, CFAP418, RPL15, L1TD1, CDH11, AC108925.1, NBPF8, CAPRIN2,
SHPK, PDE8B, MAP4K2, TTLL2, YBX1P1, GULP1, HVCN1, CSNK1G3, ARAP3, AP006285.1, AP006285.2, RP11-372E1.1, MEI1, RP11-391L3.5, MOB3B, SMIM8, TMC7, MTRNR2L13, DNAJC1, TNC, RPL19, SUMO1P4, RP5-824H1.1, CLK4, RP11-629B11.4,
PHB1P18, RP11-390F4.2, CTC-559E9.2, RP11-234B24.5, RP11-92K2.2, PJA1, RPL5P30, MICA, RPL23AP61, TMEM134, LCN15, RP11-526A4.1, PRICKLE1, ZNF789, MTM1, AC055733.1, RPS19, HOXA5, MRGPRX3, TTC38, NFIB, HELQ, CCR10, RP11-144L1.8, PES1P2,
GLI2, ASB16, ZCCHC8, PPP4R1L, RCOR3, FAM149A, CYTL1, RPS15A, GASK1B, MFAP4, NLRP3, RP11-93M12.1, BIVM, RXFP1, RP11-411B6.6, LUM, CCN1, RP11-1042B17.2, RP11-139K1.2, EYA4, UBE2E3, RAB6C-AS1, PTN, COL16A1, PBOV1,
EFCAB7, DERL2, LY6G6C, IWS1, TRERF1, CPED1, TBPL2, RPS4XP11, GOPC, CELF2, LDB2, KIF20B, NECAB3, ZNF737, RP11-512F24.1, C4orf33, ZNF532, AC004158.1, SEMA3D, RHNO1, LA16C-306E5.1, ARFGAP2, RPL36, ZNF225, ITGB3BP,
VWDE, CRELD2, ADAMTS12, RP11-462L8.2, RPS29, TMEM204, SLC7A13, NPHS1, TMEM176B, EFCAB13, CCDC68, NPIPA1, GPC3, DNAH2, CTB-50L17.14, LIN9, RPS25, SNRPE, YY2, RPL31, UNKL, CLTRN, FNBP4, PABIR1, ISL1,
GOLGA2P5, AC130464.1, CWC27, GALNTL5, AC009022.1, RP11-1023L17.1, RP11-51O6.1, PCDHGA1, RPSAP13, RPS3AP26, PRTFDC1, ROBO2, CDH10, RPL24, RPL32, ZNF502, CACHD1, IBA57, SAMD11, YARS2, EBPL, RPLP0P6, AC007163.1, MMP11, SPAG4,
TIMP1, FAM169A, C3orf38, BCS1L, SUPT20HL2, MAP2K6, COL11A1, ZNF649, SH2D6, KIF18A, ZNF781, ATG4C, HSD17B11, PSPC1, DDX47, RPL31P35, SIPA1L2, TCL1B, RP11-20O24.1, NPIPB6, CASP8, ISL2, TCF7L1, PUS3, RPL15P21,
ARSK, RP11-118H4.1, PLSCR5, AC066615.1, RPL39, TPTE2P1, HSPA7, ITGA9, FHIP2A, NAA35, CTF1, LAPTM4A, MPIG6B, RPS8P3, WDR18, CLEC17A, HMGB1P1, RPL23AP16, C14orf93, RPS4XP10, P3H4, RPS27, RPL37A, RPL7P41, TPRKB,
PHC1P1, PRR5, IL16, EEF1AKMT3, GCM2, DNASE1, RPS16, FAM186A, COIL, MARCKS, YPEL5P2, YIPF3, SERPINE2, FRMPD3, NPIPB4, CTC-543D15.1, VWCE, NPW, NPIPA3, TWIST2, THSD1, C9orf85, CDADC1, NDUFAF4, HOXB3

Transcription factor: HOXB6 (homeobox B6)
